Breast_Yan08_16genes
Homo sapiens, GeneSigDB

TABLE 1. miRNA fold changes in BC detected by miRNA microarray; list of differentially expressed miRNAs at FDR=0 (0% false discovery rate)

Tissue: Breast
Study organism: Human
Platform: miRNA Array
Source paper: PMID 18812439, Table11

Genes (10):
- MIR335 (microRNA 335)
- MIR29C (microRNA 29c)
- MIR127 (microRNA 127)
- MIR30A (microRNA 30a)
- MIR155 (microRNA 155)
- MIR98 (microRNA 98)
- MIR31 (microRNA 31)
- MIR181D (microRNA 181d)
- MIR497 (microRNA 497)
- MIR21 (microRNA 21)
